# Chromosome 12

Organism: Rattus norvegicus
Source: miEAA, miRBase Chromosomes mature

microRNAs (11):
rno-miR-106b-3p rno-miR-106b-5p rno-miR-25-3p rno-miR-25-5p rno-miR-339-3p rno-miR-339-5p rno-miR-6322 rno-miR-702-3p rno-miR-702-5p rno-miR-93-3p rno-miR-93-5p
